Organism: Bos taurus
Source: Gene Ontology annotations
Aspect: molecular function
Evidence codes: IBA biological aspect of ancestor; IEA electronic annotation; ISS sequence or structural similarity

Genes annotated directly (6):
- CD180 (CD180 molecule): enables, IEA
- LY96 (lymphocyte antigen 96): enables, ISS; IBA
- PTAFR (platelet activating factor receptor): enables, IEA
- SCARB1 (scavenger receptor class B member 1): enables, IEA
- TLR4 (toll like receptor 4): enables, ISS; IBA
- TLR6 (toll like receptor 6): contributes to, IEA

GO term: lipopolysaccharide immune receptor activity
Combining with a lipopolysaccharide and transmitting the signal across the cell membrane to initiate an innate immune response. Lipopolysaccharides (LPS) are major components of the outer membrane of Gram-negative bacteria, making them prime targets for recognition by the immune system.
Identifier: GO:0001875
Synonyms: LPS receptor activity
Parent terms: is a pattern recognition receptor activity
